nifekalant
Homo sapiens, DSigDB

Evidence: PubChem bioassay activity

Targets (1):
- VDR (vitamin D receptor): Potency 50.1187 uM
